Gene set: PMC7846784 F1
Species: Homo sapiens
Database: Enrichr library PFOCR Pathways 2023
Study: PMC7846784
Set type: genes read from a pathway figure of a published paper
Resource: https://pfocr.wikipathways.org/

Genes (13):
- CXCR4 (C-X-C motif chemokine receptor 4)
- TSC1 (TSC complex subunit 1)
- MAK (male germ cell associated kinase)
- CXCL12 (C-X-C motif chemokine ligand 12)
- KLF7 (KLF transcription factor 7)
- MET (MET proto-oncogene, receptor tyrosine kinase)
- HMGB1 (high mobility group box 1)
- PTPN11 (protein tyrosine phosphatase non-receptor type 11)
- TSC2 (TSC complex subunit 2)
- PAX3 (paired box 3)
- MTOR (mechanistic target of rapamycin kinase)
- HGF (hepatocyte growth factor)
- AHR (aryl hydrocarbon receptor)
